Organism: Rattus norvegicus
Source: miEAA, GO Annotations indirect mature

microRNAs (3):
rno-miR-124-3p rno-miR-29b-3p rno-miR-17-5p

microRNA set: glycinergic synapse (GO:0098690)
